Organism: Homo sapiens
Source: CellMarker 2.0
Tissue: Peripheral blood
Condition: normal

Marker genes (2):
- LOX (lysyl oxidase): experiment (PMID 33397454)
- COL1A1 (collagen type I alpha 1 chain): experiment (PMID 33397454)

Cell type: Dermal cell, Peripheral blood
Papers: scMC learns biological variation through the alignment of multiple single-cell genomics datasets. Genome biology 2021 (PMID 33397454)
